Organism: Homo sapiens
Source: ChEA3 tissue library, hematopoietic
Content: genes co-expressed with the factor in samples of this tissue

Co-expressed genes (300):
AP000949.1, RP11-815J4.6, RP11-376N17.4, RP4-581F12.1, RPS2P41, RP11-491H9.3, TGFB3, AC019070.1, DDX55P1, VEGFD, GAPDHP50, SLC6A1, AL135791.1, VN2R19P, HNRNPA1L2, IGBP1P5, JKAMPP1, SUMO2P10, ZNF468, MRPS21P1, RPL31P1, ZNF322, SUMO2P1, GSAP, TTLL8,
THAP12P3, ZNF614, IFT54, RP11-95J11.1, IGHV7-81, H2AZP3, RP11-5O23.1, RP11-820I16.2, ROPN1, LYPD3, RP11-1H15.1, AP000580.1, SLC25A31, LAPTM4BP1, AC012354.8, DDO, LARP4, SLF2, DMD, SAP130, FAM185A, PGAP4, FLYWCH1, TCEAL2, TBC1D3P2,
PAOX, TMEM151B, ENPP7P11, GRID2IP, C1orf21, RP11-231C14.8, RP11-346D6.4, RP11-848G14.2, ZC3H6, KMT2A, RPL7P7, RP11-1305N21.3, BPTF, RP11-422P24.9, OSTCP8, ACTN4P1, YWHAEP2, RP11-184I16.3, RP11-216L13.16, MTND4P13, RP11-603J24.7, RP11-393I2.2, MTNAP1, TAS2R62P, ZNF200,
SPATA21, KANK1, LSM12P1, SLC9B2, RP11-122L4.2, SUDS3, RPSAP72, RP11-331F4.1, RP11-19N8.3, RP11-27G13.5, OR4A15, COX7A2P2, RP11-443F16.1, RP11-432M8.20, GAS2L2, RP11-655M14.4, IFNL1, FAM120C, ZNF101P1, CCDC157, SPATS2, AKR1D1P1, RP11-466J24.1, LHX4, FER1L6,
TTPAL, CTC-273B12.7, RRAGC, RP11-432M8.9, PGM5P4, RP11-226L15.1, THAP3, CLRN3, RP11-216M21.9, VN2R9P, GLUD2, RP11-1109M24.13, OR2L2, ERCC8, GAPDHP62, RPL7P27, FICD, USP9YP13, UBE2E2, RAB3GAP1, OTUB1, CYP4F24P, PJA1, RPL9P7, PAX6,
GAPDHS, RPL23AP49, MTND3P22, VN2R3P, NKTR, SEPTIN6, ZNF827, RP11-1396O13.1, SDAD1P1, RASGRF2, KIN, AP4M1, ARMCX1, COX5BP6, PHF12, RP11-290L1.4, RP11-697E2.10, ZNG1E, CERT1, TTC39B, ANKRD17, CTD-2290C23.2, RP4-633H17.2, KRT8P39, TBX19,
HOMER2, ZNF608, RP4-620F22.3, CENPIP1, CD200, TMEM182, TRIM51HP, NDUFA9P1, LL22NC03-88E1.17, FXR1, SNX18P10, CTC-360J11.4, RNF185, ETFRF1, ZNF665, RP11-413E6.11, CTNNA1P1, RPL35AP22, RP4-545C24.5, AC006022.4, DYTN, RPL12P35, PHETA1, TFB2M, RP11-472B18.1,
AC005255.5, TMEM60, ST20-MTHFS, SMC1B, KAT6B, RP11-341G5.2, SRGNP1, RP11-109P14.2, RPL36AP40, ZBTB20, RP5-1099D15.1, RP11-468N14.3, RP11-163O19.3, PCMTD1, MTND4LP3, RP3-472M2.2, OR6C73P, RP1-197J16.2, VN1R70P, CHD8, MTCO3P46, TMPRSS11A, RAC1P6, SOCS2, AGER,
OR5AQ1P, CDY14P, CDY23P, RP11-575N15.1, FGFR3P1, HMGN1P17, RP11-37O16.8, WBP1LP5, OR5G1P, MEF2AP1, UBXN2A, RP11-317O24.3, ELOCP15, ELOCP8, HMGN2P9, RP11-550A9.1, IGHVIII-25-1, RP11-121C1.1, RP11-75A5.1, RP1-202I21.3, MRPS16P3, ELOCP17, RP1-302D9.5, RP11-80F22.16, AC137527.2,
RP11-564H18.1, NFRKB, RPL23AP97, RP11-593F5.1, AGPAT5P1, RCC2P2, HSFY5P, AC007322.7, AC004386.3, ELOCP10, ELOCP34, AC007557.5, AC009947.2, RP11-790L1.3, OR9G2P, RP11-80N2.2, AC010154.2, RP11-153F5.2, GU182354.3, CTD-2194M22.1, RP1-209B9.2, RP4-562D20.2, RP11-144A16.4, PHB1P14, MRPS17P3,
HMGN1P34, REXO1L4P, RP11-475F14.1, KRTAP5-14P, SYF2P1, CYP3A137P, RP5-1193P9.2, RP11-105L10.1, RP1-37N7.7, KRTAP9-11P, AC006335.10, RP11-568A7.1, CTB-147N14.7, AP000351.4, CH17-184J24.5, RP11-483E23.12, RP11-536P16.11, RP11-324F21.1, TRAPPC2P9, TSPY21P, IGHVII-62-1, RP11-17E15.1, RP11-468N14.7, CH17-223I5.7, FXYD6P3,
RP11-627K11.5, RP11-529J17.5, CTD-2057D4.2, AC005042.1, AC006499.9, AC007322.5, AC008622.1, AC008641.1, AC011380.1, AC012363.1, AC016734.1, AC018902.1, AC022210.1, AC026449.1, AC055866.1, AC069499.1, AC073130.2, AC091304.1, AC098784.1, AC104581.1, AC105009.1, AC126407.1, AL049872.1, AL138751.1, AL158839.1

Transcription factor: ZKSCAN1 (zinc finger with KRAB and SCAN domains 1)
